Lachnospira eligens ATCC 27750: curated Gene Ontology annotations
Source: UniProt-GOA
Evidence codes: ISS sequence or structural similarity

glycine-tRNA ligase activity (molecular function, GO:0004820)
- glyQS (Glycine--tRNA ligase): enables, ISS

protein dimerization activity (molecular function, GO:0046983)
- glyQS: enables, ISS
